Organism: Homo sapiens
Source: DISEASES (Jensen lab), knowledge channel; confidence from 1 to 5

Genes annotated directly (1):
- IGHMBP2 (immunoglobulin mu DNA binding protein 2): confidence 5, MedlinePlus

Term: autosomal recessive distal hereditary motor neuronopathy
A spinal muscular atrophy that has material basis in autosomal recessive inheritance.
Identifier: DOID:0111197
Synonyms: autosomal recessive distal spinal muscular atrophy
Parent terms: is a autosomal recessive disease; is a spinal muscular atrophy
Child terms with annotated genes: autosomal recessive distal hereditary motor neuronopathy 1 (1)
